GO0070022 transforming growth factor beta receptor homodimeric complex
Homo sapiens, miEAA, miRWalk GO mature

microRNAs (25):
hsa-let-7b-5p, hsa-let-7c, hsa-let-7c-5p, hsa-let-7d-5p, hsa-miR-101-3p, hsa-miR-128-3p, hsa-miR-130b-3p, hsa-miR-140-5p, hsa-miR-142-3p, hsa-miR-17-5p, hsa-miR-18a-5p, hsa-miR-19a-3p, hsa-miR-19b-3p, hsa-miR-204-5p, hsa-miR-20a-5p, hsa-miR-21-5p, hsa-miR-26a-5p, hsa-miR-26b-5p, hsa-miR-302b-3p, hsa-miR-335-5p, hsa-miR-372-3p, hsa-miR-590-5p, hsa-miR-92a-3p, hsa-miR-93-5p, hsa-miR-98-5p
